Set: RUNX2 (mouse)
Organism: Mus musculus
Source: Enrichr library TRANSFAC and JASPAR PWMs
Set type: genes with a predicted binding motif of a transcription factor near the promoter
Resource: http://jaspar.genereg.net/html/DOWNLOAD/

Genes (1747):
Igsf23, Nol12, Cd160, Dnah17, Shbg, BC021785, Omt2a, Pus1, Best3, Tgoln2, Fsd1l, Mplkipl1, Or9i1b, Dhx36, Prpf18, ADSS, Slc34a1, Or10g9, Itpa, Or2t43, Pla2g6, Ncam2, Serpine1, Cyb5r3, Osgin2,
Or52r1c, Rhox4d, Zfp568, Nfe2l1, Cldn20, Igfals, Ttc4, Med25, Tmc3, Zbtb32, Cypt15-ps, Cts3, Snx21, Gigyf1, Adprs, Ang, Asb13, Haus4, Slc27a2, Adarb1, Nlrc3, Plac8, Slc37a4, Calr4, Ly75,
Ppef2, Rlbp1, Sos1, Cyp1a1, Retnlb, Efcc1, Nectin1, Crppa, Llph, Pmfbp1, Nynrin, Ccr1, Eif3g, Nf2, Samhd1, Lrrc26, Mxra8, Rnf123, Spcs3, Ikbkg, Glipr1l1, Slc1a7, Fhip1a, Tmc5, Or1m1,
Fam209, Pigb, Cnih4, Timd2, Mustn1, Tnnt2, Trhr2, Birc5, Eif1ad7, Tmem150b, Creb3l3, Niban3, 2310009B15Rik, Ikbke, Fbxo34, Or56a3b, Prlhr, Syne1, Nags, Tff1, Ctsg, Tbc1d23, Prkag2, Syngr1, Or2t46,
Gm2058, Shc1, Saxo5, Pon1, Pltp, Csnk2a2ip, Poc1a, Hnrnpul1, Ms4a20, Or10al7, Cog1, Ltc4s, Clcn1, Opn5, Itpkc, Cyp2a5, Dlgap1, Serpina3f, Tmem80, Cd244a, Ino80e, Nol6, Mrpl10, Ucp2, Trim30d,
Rps11, Sar1a, H1f8, Cd93, Vwa3a, Otud6b, Syde1, Nt5m, Slc44a2, Hectd3, Cox8a, Ltb4r1, Cep164, Jam3, Tas2r140, Hapln4, Krt14, Bbs5, Tmem63b, Tmem154, Aunip, Cd72, Prss42, Sh3bp5, Bnip2,
Calr3, Ttll2, Ccdc187, Amz2, Zfp60, Hdac7, Pias4, Ccdc121rt3, Zcchc13, Cyp2c66, Slc4a7, Fbxo48, Lum, Ppl, Hspb6, Dock9, Kcnj9, Cbr1, Tomm20, Cygb, Myom1, Kcne2, Or10a48, Catsperd, Mis18a,
Rbm12b1, Tpd52l2, Alox12, Aarsd1, Keg1, Ppfibp1, Clcnkb, Ncf1, Pkn1, Ccl6, Arl13b, Rasa4, Ubap2, Scg5, Trim12c, Tmem210, Lztr1, 1700031F05Rik, Smarcad1, Spink1, Mcts1, Ccl3, Prg2, Nek3, Or6ae1,
Prl5a1, Cd28, Stox2, Phb2, Sh3gl2, Zfp781a, Homer1, Ifng, Gm57858, Rpl29, Htr5b, Fundc2b, Haghl, Tmem229a, Csf1, Dffb, Ndst1, Fndc10, Dpt, Wfdc13, Gck, Tspan12, Dab2ip, Uba7, Trdn,
Fahd2a, Zfp655, Mzb1, Or5p78, Lcn8, As3mt, Ect2, Gm5885, Fam25a, Tnni1, Plppr4, Atp5f1a, Ptprn2, Fhod3, Magea10, Cubn, Cfap47, Cdc50c, Otos, Dynlt1f, Hamp2, Spata13, H4c9, Rpl6, Krtdap,
Fblim1, Synpo, Foxl3, Zdhhc20, Adamts12, Ifitm3, Anxa6, Elmo1, Tpp2, Bnip1, Ppfibp2, Pxk, Def8, Rfxank, Plekhs1, Dclk3, Prokr2, Ssmem1, Bmal2, Naxe, Or4c3, Cdhr2, Gpr82, Cyp27b1, Smyd1,
Krtap1-3, Aspa, Drc4, Pla2g4f, Vmn2r10, Zfp108, Pfn3, Or4c125, Ccdc157, Ddx60, Maml3, Dele1, H6pd, Sowaha, Sirt5, Zfp182, Tmem177, Nckipsd, Larp7, Add2, Clic3, Sspo, 4930503B20Rik, Lrrc55, Ell3,
Gchfr, Eml1, Gzme, Tgfbr3l, Hmgcl, Pex14, Mettl3, Clrn3, Zfp658, Or7d11, Fancg, Nsa2, Zbtb4, Zfp239, Mmp1a, Slc39a5, Fam178b, Nit1, Tgif1, Comt, Dcaf12, Acp3, Rhox3c, Pmp2, Uts2r,
Klhl35, Pced1a, Tmem62, Gzmf, Uspl1, Galr2, Zfp764, Golga1, Rnpep, Tnfsf13, Cox6a2, Ppp1r35, Ccdc88c, Bglap2, A630001G21Rik, Pla2g10, Copz2, Rras2, Gucy2d, Laptm5, Or2bd2, Gpcpd1, Ubtfl1, Elf5, Zswim5,
Rnf141, Capn12, Or2d2b, Or52e5, Slc38a10, Vmn1r193, Or4c101, Serpinb1c, Gm6813, Or12k5, Stxbp1, Nfyc, Or10ak7, Hmg20b, Rhox4f, Nkd2, Ltbp1, Nat14, Paqr7, Nup210l, Pnma8a, Apod, Glo1, Alyreffm10, Pcdhb16,
Prxl2b, Gzmd, Pcdh15, Sh3d19, Tsr2, Ggt7, Or2d3b, Eif1ad3, Itgae, Cfap36, Rnf115, 4931414P19Rik, Ca12, Nkx1-2, Cfap70, Or2w3b, Tmed9, Tas2r125, Cxcr3, Atg4c, Lpar5, Guk1, Cd33, Bglap, Cfap44,
Hipk2, Crtap, Mns1, Yif1b, C1qc, Zfp7, Or6c204, Cyp2d22, Scin, Rmdn3, Cfap206, Cma2, Stil, Or52x1, Znrf2, Or2t47, Mup20, Crybg2, Wfikkn1, Zfp326, Vmn2r56, Lyrm2, Slc35b1, Carns1, Or4e5,
Trim30b, Myt1l, Ihh, Trim63, Det1, Etl4, Gm4894, Fxyd4, Taf1d, Cyp2d34, Etnppl, Cd74, Ssxb15, Ccdc134, Or1ak2, Serpinf1, Sectm1b, Ccer2, Rbm24, Sytl5, BC048943, Cenpw, Vps11, Nrros, Ifi205,
Cdc26, Ptgr2, Zfp652, Myh3, Homer3, Ly6h, Cypt14-ps, Krt71, Or52r1b, Dut, Or10ak9, Lipt1, Lrrc40, Sae1, Exoc6b, Nmral1, Cd59a, Mtrex, Hcar2, Spata31d1a, Or2z2, Zfp446, Steap1, Gpr173, Fam151a,
Xlr4b, Rph3a, Nme8, Hp, Csnk1g2, Nos2, F2r, BC096441, Il3, Gm14725, Hacl1, Mgat4e, Bnip5, Vmn1r174, Cfh, Tekt4, Smim8, Meox2, Or5bw2, Or6f2, Fancb, Usp4, Acss3, Slc39a14, Or5w14,
Dnajb13, Vmn2r7, Htra4, Gng8, Dars2, Cryba4, Baiap2, Prss8, LOC100503388, Dzip1, Myo3a, Endou, Ltf, Bod1l, Dtymk, Gpr132, Zfp52, Cyp4f40, Cd247, Prelid3b, Dhcr7, Vmn1r212, Iqcc, Tcf7, Adh5,
Gstm2, Praf2, Mpp4, Ifi211, Pear1, Or6f1, Card14, Zbtb42, Stard10, Gdpd2, Or8b56, Nek2, Capsl, Map2k2, Tprg1, Cacna2d4, Prdm2, Dusp18, Fam186b, Gzmm, Ice2, Rffl, B3galt5, Mylk, Ddo,
Or13e8, Fut7, Fam177a2, Acsf3, Grap, Rhobtb1, Ceacam18, Oxld1, Pigz, Trappc3, Aox2, Cd151, Kri1, Osbpl9, Or2h1b, Rps6ka5, Hps6, Hrh4, Il27, Araf, Or5aq7, Krtap5-2, Nacad, Slc25a24, Edf1,
Arsg, Eif1ad6, Pop5, Tlr8, Shisa2, Irs3, Or8g55, 1700065D16Rik, Hebp2, Stab2, Defb29, Myh14, Ythdf3, Gpr142, Rpp38, Nfasc, Plscr5, Cstl1, Fhl2, Dnase2a, Inhca, Cabp2, C8b, Ttc21b, Rpl35a,
Ms4a7, Fbxo27, Slc22a4, 4932415M13Rik, Ddx3x, Dop1b, Cym, Or8d23, Khdc4, Ttc5, Erich1, Jaml, Or51h5, 4921504E06Rik, Robo2, Spc24, Nrap, Slc15a3, Krtap4-25, Lats2, Gfi1b, Garin1b, Klrc3, Fcrl6, Glt6d2,
BC017158, Pjvk, Rbp1, Rgs19, Tekt5, Coprs, H2-Q10, Or2h2c, Bcl7a, Coro1c, Nppc, Arnt2, Runx3, Ric8a, Slc45a4, Mab21l4, Gm4567, Bsg, Adh4, Oasl1, Nnt, Shmt1, Zfp740, Urad, Rtl8a,
Traf3ip3, Or2at4, Erln, Wnt5a, Higd1b, Epn2, Nup85, Arfgap1, Osbpl11, Ccdc180, Ropn1l, Krtap5-3, Mfsd12, Nr1h5, Kcnj1, Sema6b, Dynlt1a, Gm826, Slc14a2, Cadm2, Lepr, Ttc23l, Vps13d, Card6, Tll2,
Fthl17c, Cspg5, Trp53rkb, Nr2c1, Cacng8, Jak3, Sycn, 4921509C19Rik, Prss29, P2ry10b, Spz1, Cisd3, Pram1, Gypa, Speer2, Pkp3, Cyp2j6, Tsga8, Rnf103, Crygd, Mmp1b, Klra1, Ccdc78, Anapc7, Adam21,
Cavin3, Nrn1l, Mterf3, Sp2, H2ac11, Azin1, I830077J02Rik, 4930562C15Rik, Dnd1, H4c3, Mafg, Tbxa2r, Krt39, Zmpste24, Asb18, Cntn3, Prodh2, Dbh, Ago4, Palm, Spag4, Sepsecs, Prap1, Nemp2, Tgm4,
Prdx3, Siglec15, Lman2, Slc60a2-ps1, 3110040N11Rik, Tmem191, Nsmce2, Syde2, AF251705, Mlxipl, Nudt5, Defb25, Mdp1, Abi2, Gm16405, Renbp, Acsl6, Fancc, Adam1b, Rbsn, Rabepk, Dctn2, Eif1ad8, Dnajc11, Scnn1b,
Or10ak12, Ggact, Rgs13, Zfp442, Dnajb8, Frmd7, Ufd1, Zfp575, Ap1s1, Neu2, Galnt9, Ghdc, Stat2, Prl3d2, Dync1li1, Epor, Serpina3g, Aqp1, Scgb2b2, Prlh, Ccr6, Plekhg5, Fam98c, Sfxn5, Get4,
Gpnmb, Aasdh, Pdgfrb, Mroh8, Fcgr4, Ly9, Ifitm1, Rab27a, Anks4b, Pramel57, Pde4b, Cyth1, Lysmd1, Med20, Mprip, Alkbh8, Slc2a3, Pde4dip, Rps6kc1, Nudt6, Ppp2r3a, Pigs, Or8s10, Zfp937, Taf2,
Chdh, Ptchd3, Serpina3j, Rab2a, Cd300c, Sptlc3, Mettl8, 5530400C23Rik, Slc26a2, Gm5082, Rbbp8, Or13p10, Lonp1, Or1o3, Plekhm1, Tyrobp, Pex10, Mas1, Krtap2-21, Rufy1, Tesk1, Kmt2c, Rfx5, Rhox3e, Map2,
Gkap1, Nphs1, Col18a1, Rasa2, Dnajb5, Galr1, Or52r1, Sgk1, Abhd5, Gpr176, Crybb1, Fxr2, Mdfic2, Miso1, Lrrc74a, Aadat, Cox7b, Capn7, Got2, Gspt1, P2ry10, Lipt2, Cbx5, Tmem258, Dkk1,
Zfp982, Neurod2, Panx3, Prickle2, Slc13a2, Or7e175, Fan1, Sod3, Cttnbp2nl, Rasal1, Zp3r, Fkbp2, Vgll1, Col9a2, Lrriq3, Runx2, Ndufs7, Rprm, Nhlrc4, Drc11l, C1rl, Adamts8, Tspyl3, Pdlim2, Hamp,
Ube2n, P2ry4, Troap, Slc22a13, Arl11, Gpkow, Stk35, Ifi204, Zbp1, Ifi44l, Spint2, Sult1a1, Mutyh, Mplkip, Smok2a, Ccdc169, Il1r2, Gak, BC055004, Qrfpr, Cntfr, Lmtk3, Snx30, Ints1, Ripk3,
Usp29, Tmem229b, Arhgap27, Arrdc5, Vash2, Cenpi, Nme5, Kcnn4, Cd300lg, BB287469, Or52n4, Or2y1c, Magoh, Emc9, Naa25, Ccdc110, Gipr, Zfp869, Kcnn1, Akr1c14, Msra, Mucl1, Rbm34, Ciita, Lbp,
Nsd3, Cyb5d2, Rpl7a, Itgb7, Acap2, Adat2, Retnlg, Btg1c, Cdcp2, Retn, Ugt1a9, Hao2, Zbtb24, Pgr15l, Gngt2, Potefam3a, Dgcr8, Wdr35, Rnase4, Zfand2b, Rac1, Or51t4, Zeb2os, 2610028H24Rik, Magix,
Tmem234, Tubb3, Chrna9, Cstf1, Septin1, Impg2, Fam13c, Vmn2r102, Rhot2, Csrp3, Cfap263, Gna11, Ccdc121, LOC100504232, Foxk1, Fnbp1, Piga, Spaca3, Or6c38, Fcrl5, B4galt1, Spn, Svbp, Acsm2, Cd209e,
Zfp507, Rab43, Oog3, Asgr1, Pop4, Or4a70, Hgfac, Zfp146, Phox2a, Tiam1, Garnl3, Aicda, Pds5b, Fgfbp3, Rps13, Krtap4-8, Whrn, Cish, Bcat1, Fam3b, Zdhhc25, Nopchap1, Slfn10, Bdh1, Artn,
Slc38a11, Cd7, Oog4, Gm1965, Asxl2, Ifitm6, Rnf183, Atp2c2, Ldb2, Abtb3, Grip1, Cyp20a1, Maf1, Or5al6, Cdk4, Tstd3, Wdr37, Vmn1r215, Ppp1r27, Trim45, Cbll1, Galntl5, Cd300ld, Ucn3, Or5d37,
E2f1, Trmt13, Chrac1, Deptor, Snx6, Tyw1, Vmn1r202, Rpl3l, Atat1, Atg4d, Chad, Vmn1r211, Nr1i2, Syna, Or13a26, Dok2, Khk, Lrpprc, Hcn3, Evi2b, Lemd2, Il18rap, Kif18b, Rbm4b, Lpp,
Wdr76, Spata3, Pramel3e, Erich6, Or4a15, Abca9, Wipf3, Fgf2, Chml, Nlrp1a, Emg1, Rnf135, Tgm3, Kcns1, Ak7, Deaf1, Ush1c, Rab5a, Phyh, Bpifb4, Tbc1d12, Jkampl, Degs1l, Erbb2, CYHR1,
Nkd1, Blk, Tuft1, Polr3gl, Tusc1, Pcgf6, Cyp2d26, Zfp936, Rxfp4, BC016423, Slc25a18, Leap2, Alms1, Apof, Mypn, Hmgb3, Hapln3, Htra3, Ankrd34a, Fam193b, Dgcr6, Ncoa4, Mxra7, Imp4, Best2,
Cap2, Exoc6, Tcea2, Cyp11a1, Cd22, Rmdn1, Slc6a21, Prss55, Tceal1, Gm12171, Kif7, Pdzd2, Or10q1, Bola3, Serpinb6e, Gpr31c, Ly6i, Or5w18, Atp1a3, Pdzk1, Fkbp8, Abl1, Cdv3, Zfp976, Grhl1,
Rnf113a1, Gtf2h2, Gpr141, Sp110, Efcab9, Lilra5, Ptk7, Arl9, Zfp975, Rpl18, Vmn2r55, Milr1, Ldlrad2, Cpne8, Adora2a, Stau1, Tgfbi, Rtn2, Abhd16a, Timp3, Rimbp2, Tas2r135, Ubxn6, Or4d1, Ms4a1,
Spata31f1b, Cd19, Arpc1a, Or10g7, Rnf8, Myl3, Ctsa, Htra2, Sult2a6, Pik3r6, Nkain4, Krtap1-5, Krt7, Pole2, Amer3, Gle1, Cox7b2, Agfg2, Or52n2b, Batf, Slc25a27, Atp1b2, Lrrn4cl, Brd7, Borcs5,
Tdpoz7, Tmem82, Man2b2, Ints4, Ntn4, Cacng5, Thoc5, Hyal1, Dnaaf3, Gins4, Slc7a15, Rnf186, Rab37, BC049635, Phf11b, Fkbp11, Dglucy, Trpm5, Stx7, Myo1f, Alppl2, Slfn2, Pcdhga6, Aimp1, Krtap20-2,
Xpr1, Chlsn, Kat14, Zfp1005, Olah, Gm10731, Ctcfl, Mrps2, Pkd2l2, Tac4, Cd300ld3, Phldb1, Tmem86a, Ackr2, Mst1, Tmem86b, Bex6, Or1x2, RHOX3B, Il11ra1, Tmem231, Tnik, Cyp2a4, Hecw2, Mob3c,
Apobec1, Pou2f3, Ctnnbip1, Slit1, Or8d1b, Mast4, Pogz, Rec114, Abca7, Elavl4, Acvr1c, Ubald2, AW549877, Zfp110, Gm16430, Grtp1, Cnot4, H2ac23, Pp2d1, Or10v5, Fbf1, Ripor3, Lcn6, Crtam, Zfp831,
Daglb, Klrc2, Rbm3, 2900092C05Rik, Gpr20, Cdh10, Tulp1, Dbx2, Slc6a13, Arf2, Ccr7, Denr, Bbs12, Mcf2l, Ptk2b, Spaca5, Or10ak16, Ly6a, Cks1b, C4a, Ccl9, Htr3b, Cldn18, Slc39a12, Or10ak14,
Or10ak11, Dnmt3l, Ndrg1, Ferry3, Prag1, Pkn3, Vmn2r87, Tefm, Dynlt1b, Or5k15, Cimap1d, Cldn10, Icos, Eif4a3l1, Or10q12, Polrmt, Cpne7, Zar1l, Tk1, Mapt, Pnp, Timm44, Odaph, Cyp3a25, Trip4,
Col1a1, Blvrb, Crxos, Abcc3, Clip4, Or51ab3, Rhox4g, Limk2, Arhgef11, Pde1a, Or10v9, Rgs14, Or8b4, Slc49a3, Gnb4, Kctd15, Ssu2, Ciart, E2f4, Asgr2, Lrrc25, S100a1, Defb30, Duxf4, Zfp558,
Klf4, Txn2, Astl, Col15a1, Glt28d2, Cep20, Pih1d1, Txlng, Or2b6, Parp2, Sgpl1, C5ar1, Heyl, Cebpe, Nucb1, Lrrc47, Prdm10, Flrt1, Smarcal1, Zbtb11, Elane, Zfp35, Tas2r119, Gpn2, Saa4,
Mrgprh, Glyatl3, Rtp3, Nos1ap, Gm9, Ms4a6b, Gpr39, Lingo2, Gtpbp8, Cdkn1a, Ap3d1, Med27, Defb22, Cdhr4, Hdgfl2, Pcdhgc4, Pcgf5, Xpo6, Tnpo3, Tmem134, Bcat2, Pik3ip1, Imp3, Gpc2, Ccdc7b,
Sds, Mfsd2b, Atxn1l, Lgals3, Prss53, Tufm, D17H6S53E, Fbxw26, Leo1, Zfp30, Amdhd1, Myo1a, Prkcz, Nr1h4, Mrps15, Or8b40, Rit1, Foxn1, Xkr9, Nudt18, Slc38a4, Tspan32, Rab11a, Or2t44, Defb28,
Vmn2r54, Or4f14b, Anxa3, Cib2, Faap24, Cxcr1, Gas2l1, Pxylp1, Or6c203, Or4p21, Hspb7, Ceacam15, Zfp157, Dynlt1c, Frrs1, Lonp2, Ctu1, Xlr4c, Cyp39a1, Gstm1, BC005561, Fam111a, Ap2s1, Or13a27, Pigo,
Adam26b, 2510039O18Rik, Spatc1l, Or2b2b, Slc36a1, Dpy30, Ggt6, Zfp541, Pax9, Gstm3, Mx2, Fam234a, Rnase12, Dis3l2, Or55b10, Pnpla7, Plaa, Acot3, Zmym3, Or6c206, Snx10, Ppm1n, Prkar2b, Mcpt9, Borcs7,
Chrm3, Unc93b1, Klc2, Llgl1, Vmn1r218, Syf2, Cfap95, Art2b, Rnf34, Scgb1c1, Gpat2, Otub2, Lhfpl3, Or52s6, Mcemp1, Scgb1b30, Ptgds, Sh3rf2, Spag8, Slc5a4a, Pck1, Cgref1, Evi2a, Gpr37l1, Tmem120a,
Arhgap32, Adipoq, Uckl1, Plec, Higd2a, EGAM-1C, Serpinb11, Gm5780, Or5m13b, Cryaa, Gpr65, Trim12a, Il17rd, Il36rn, Thap7, Kpna6, Spink2, H1f9, Pdlim1, Ints3, Fam177a, Zer1, Tnk1, Rcan1, STRA13,
Frk, Tmem41b, Or56a3, Slc30a2, Nsg2, Plek2, Dppa4, Shank2, Uqcr11, Parp6, Masp1, Ccdc7a, Nat8f5, Pold3, Prrt3, Serpina3m, Rftn2, Gm4861, Mars1, Wdr17, Ppm1f, Vmn1r-ps103, Cacng7, Megf11, Zfp974,
Ctsm, Nat1, Miox, Rab44, Tomm22, Calhm4, Cldn2, 1700001K19Rik, Iqce, Pou2f2, Or11m3, Zfp113, Msrb1, Kap, Hirip3, Dema1, Pon2, Acad8, Ing5, Zfp938, Tmem101, Zdhhc9, Dctn1, Cyb5a, Iqgap2,
Fcrl1, Zbtb21, Or14j9, Nsmf, Nuggc, Rbp4, Cyp3a59, Ost4, Dennd2d, Rbfox2, Adad2, Sstr5, Herc4, Olfm5, Slc2a9, Fpr3, Prl3d1, Adgre1, Cox8c, Mrgprb2, Gng7, Crem, Aip, Eif1ad4, Or10ad1c,
Adam11, Caly, Clec4a1, Prr5l, BC046331, Spata31d1c, Phf11, Zfp1004, Ctr9, Taf9, Pglyrp1, Cdh3, Slc27a5, Bco2, Rab8a, Evl, Rph3al, Fibp, Rab35, Defb33, Dnm1, Slc75a1, Spmap1, Amelx, Igll1,
Prl2b1, Cd27, Fuca1, Gcnt2, Fgd2, Msmo1, Mesp2, Ankrd61, Angptl3, Slc5a9, Stx12, Dhrs9, Spata31d1b, Mapre1, Lgals2, Gpr171, P2rx5, Gm5886, Col13a1, Ubl5b, Drc12, Ctsj, Zfp420, H2-Aa, Cimap1a,
Ankrd48, Sh3tc2, Itgb2, Vmn2r105, Naip1, Or2t26, Exo5, Mfge8, Or52a5b, Czib, 9430015G10Rik, E230025N22Rik, Coa6, Them4, Tigit, Gm12886, Stat5a, Scn1b, Dbil5, Zfx, Mmab, Uroc1, Uba1, Mcoln1, Pcyt2,
Spata2, Evpl, 1700013D24Rik, Krt79, Rab42, Prelid2, Vpreb3, Fabp6, B4galt7, Cyp21a1, Rhox4a, 4930567H17Rik, Cd200r2, Vasp, BC021614, Rapgef5, Il17a, Itga2b, Idi2, Pierce1, Hnrnpa1l2-ps2, Tcp10c, Cmpk2, Or2t29, Psmb10,
B3gnt2, Pnpla5, Fam47e, Cyp2c23, Elovl3, Lrrc2, Unk, Ppp1r14d, Plb1, Layn, Spmip9, Ly6k, Il23r, Pacsin2, Vrk1, Mix23, Rpl32, Rab6b, Gimap1, Sptbn4, Mtmr14, Clec2g, Slc11a1, Bcl2, Pebp1,
G6pc1, Sipa1l1, Zfp444, Habp2, Kifc3, Sh3tc1, 1500009L16Rik, Lamtor1, Or10w1, Ngp, Hoxc9, Acaca, Sgo2a, Rab7b, Or4d2, Anxa1, Znrd2, Shisal2a, Wnt16, Ptcd2, Rab34, Upk1a, Muc5ac, Ptpn22, Galt,
Rac2, Spata21, Ppp1r17, Ceacam10, Syt16, Rcvrn, Trim35, Pkia, Stap2, Scaper, Atg5, Slc16a8, Vac14, Cckbr, Or4c116, Slc25a21, Atp6ap1, Zpld2, Gdf2, Fsd1, Gpr27, Or2w6
